mmu-miR-31-5p
Mus musculus, RegNetwork

Targets (432):
Tceal5, Taf5, Elavl2, Camk2d, Pcdha11, Rgs4, Calcr, Ypel3, Clcn3, Dcbld2, Syce1, Ece2, Ilf3, Gpr137, Syde1, Myo19, Clcn4, Ppp2r5a, Cracdl, Sgms1, Glul, Flicr, Rab9b, Jarid2, Son,
Cutc, Ivl, Ubn1, Pcdha12, Mboat2, B3gnt2, Tmed10, Tenm4, Eny2, Map4k5, Rab14, Sim1, Secisbp2, Zfp46, AI593442, Agbl5, Iqsec2, Shisa6, Fnta, Nup153, Atp5mc3, Dag1, Depdc5, Lsm6, Scgb1b2,
Slc16a2, Rsbn1, Uxt, Mga, Rims3, Ccdc60, Wasf3, Vcf1, Garre1, Slc25a28, Triap1, Slc61a1, Naa50, Akr1d1, Nrip3, Smim41, Vps36, Pcdha9, Chtf8, Nufip2, Map1lc3a, Nedd1, Adam10, Trp53inp2, Rdx,
Pcnx1, Atp8a1, Srpra, Stx12, Abhd4, Dennd2b, Bahd1, Dock8, Cracd, Ehd1, Odc1, Srsf10, Mlxip, Ccnjl, Manf, Tnrc6a, Pafah1b2, Abcb9, Morn3, Alox5ap, Ppt2, Asb1, Ppp2r2a, Ktn1, Gjd2,
Spib, Pcdhac2, Myt1l, Ncbp3, Tmod2, Ywhae, Cbx5, Lgalsl, Taok1, Rtn1, Stag2, Erc2, Gucy2f, Il34, Ccar2, Retreg1, Spata31e3, Tardbp, Strc, Stau2, Ndrg3, Fancd2, Vps39, Ube2k, Dusp7,
Ypel2, Rhobtb1, Papola, Grhpr, BC025446, Fbxo34, Cdk19, Slc24a2, Snx4, Fndc5, Cdh7, Ankrd46, Ylpm1, Tsc22d2, Slc30a6, Pou2f3, Stk40, Srp54a, Axin1, Elavl1, Rras, Slc24a3, Nppa, Cdip1, Epc1,
Pcdha2, Slc72a1, Cbx1, Dmd, Actg1, Cacnb2, Hsd3b1, Clasp2, Map1b, Prss40, Zfp704, AI118078, Lman2, Jade2, Taf4, Epas1, Dcun1d4, Chmp7, Btaf1, Pcdha10, Pcdha4, Slc43a2, Dpysl5, Cntnap1, Cttnbp2,
Mapre1, Sh3bgrl, Rnaseh2b, Vps26b, Naa15, Zfp113, Fzd4, Selenok, Zdhhc9, Fubp1, Myf5, Lats2, Hnrnpm, Tacc2, Gpr149, Sertad2, Tmprss11f, Smim33, Hoxb6, Ptpn14, Foxc2, Ahnak, Akap17b, Ptprr, D2hgdh,
E2f2, Ahsa2, Esyt1, Ppp1r9a, Adcy6, Atp2b2, C9orf72, Osbp2, Tnni3k, Insc, Zrsr2, Eps8l1, Cnr2, Slamf8, Ahsg, Scg3, 4921509C19Rik, Myom2, Tmem145, Kank1, Glra2, Actl11, Il12rb1, Grb10, Eif5,
Nsd3, Plpp4, Igfbp7, Hif1an, Sphk2, Gad2, Fam171b, Sez6l2, Pkmyt1, Pcx, Cdk1, Cntnap4, Cops2, Epha2, Serf2, Syt6, Lrrc52, Slc35a2, Ucn2, Pcdha8, Wipf1, Herpud2, Dock1, Mss51, Oxsr1,
Klf3, Snx22, Pcdha3, Eya2, Rpp25, Hebp2, Bicra, Pcdha1, Chd3, Ppp6c, Slc2a4, Mhrt, Strip2, Ak4, Phldb2, Akap1, Acp7, Cebpa, Fuca1, Satb2, Gtsf1, Cpsf2, Emc6, Paip2, G3bp2,
Celf3, Tppp3, Tgm6, Chd6, Ahcyl1, Prrt2, Apbb2, Preb, Gxylt1, Fxr1, Nkx2-5, Nsmce3, Sephs1, Cers4, Atp2b1, Slc17a8, Aqp4, Tmem168, Arrdc3, Ube2n, Rubcn, Alx4, Tada2a, Lyzl6, Rab6b,
Pex5, Zfp689, Bach2, Isl1, Itga5, Bap1, Slc39a11, Plxna2, Zfp36l1, Dapk2, Ttr, Slc39a9, Rpgr, Afdn, Extl2, Supt16, Ppp1r12b, Ltbp4, Sh3bgrl2, Fap, Tm9sf3, Pik3c2a, AI507597, Slc6a6, Atl2,
Coil, Plxna3, Kdelr1, Pcdha6, Tmem132e, Mapk7, Rab13, Zfp821, Hif1a, Homer1, Ankrd13b, Ddx27, Cd48, Rhbdl3, Jmjd8, Coro7, Cdc73, AF529169, Sox6, Pcdhac1, Ncoa2, Uhrf2, Sh3bp1, Dicer1, P4htm,
Gnl1, Spry4, Acsl4, Orc5, Pdgfb, Htra2, Khdrbs3, Ctnnd2, Cd28, Mmgt1, Usp28, Zfhx4, Zbtb34, Pacs2, Ankrd52, Lrig2, Arid1a, Ret, Plin2, Cdc42bpg, Myo5a, Shisa5, Jazf1, Tfrc, Ablim1,
Drg1, Cyc1, Lypd3, Acin1, Kctd21, Pcdha5, Clptm1, Ss18l1, Mobp, Prpf40b, Lsm3, Tesk2, Map3k1, Tacc1, Dhx40, Clock, Thtpa, Sfxn1, Kdm2a, Otor, Vav3, Dpagt1, Vapb, Pfn4, Ttc28,
Stac2, Asb3, Topbp1, Nfat5, Rreb1, Hbegf, Txndc8, Pcdha7, Zdhhc8, Cdkn2a, Wnk1, Elovl7, Gsk3b, Ebf3, Ppp3ca, Slc1a2, Akt1s1, Whr1, Hyal2, Hmbox1, Sh2d1a, Ccnj, Ptprg, Synm, Rab24,
Eml5, Pde4b, Rasa1, Lbh, Cxcl12, Ing1, Pax3
